GO term: transcriptional start site selection at RNA polymerase II promoter
Species: Bos taurus
Database: Gene Ontology annotations
Description: Any process involved in the selection of the specific location within the template strand of an RNA polymerase II promoter for hybridization of the cognate ribonucleotides and formation of first phosphodiester bond within the nascent transcript.
Identifier: GO:0001174
Parent terms: is a DNA-templated transcriptional start site selection; part of transcription initiation at RNA polymerase II promoter
Aspect: biological process
Evidence codes: IBA biological aspect of ancestor; ISS sequence or structural similarity

Genes annotated directly (1):
- GTF2B (general transcription factor IIB): involved in, IBA; ISS
